# BL698 (DIDO1)

Organism: Homo sapiens
Source: Harmonizome dataset NURSA Protein Complexes
Set type: protein complex
Association: protein-protein complex associations by identification of protein in complex recovered using IP-MS
Measurement: protein complex by immuno-precipitation followed by mass spectrometry

Genes (99):
MAGED4B HNRNPA1 CNOT1 HSPA9 RFX5 DEK RFC4 SMC3 CDC42EP4 ACTB MYBBP1A RUVBL2 TUBB2A DSP HSPD1 PRPH CEP131 ELAVL1 HNRNPUL2 RPRD2 DNAJB11 EIF4G1 CKAP5 SCAF4 TOP2A
HSPA5 DYNC1H1 HCFC1 ACTA2 PLOD3 DDX52 ARID2 RPLP0 TARDBP LMNA GCN1 HNRNPM CNOT12 BCAS2 TAF9 SFPQ HSPA8 PUF60 TUBB3 RPLP2 API5 HSPA1B RPS3 TMPO KHDRBS1
CLASP2 CNOT2 QKI WIZ RPS3A H1-2 EBNA1BP2 RIF1 TUBA3C SEPTIN9 NUMA1 SNX16 SLX9 MTA2 H2AZ2 PHGDH BAG3 EWSR1 DDX5 DDX42 PDS5A MATR3 GATAD2B DNM2 DDX17
TUBB4B TTF2 HSP90AA1 HSP90AB1 RFC3 MAGED2 DIDO1 HSPB1 GIGYF2 RACGAP1 NELFA HNRNPU DDX21 H1-10 BYSL PRKDC COPG1 RPS4X CLASP1 VIM NDRG1 TUBB NOLC1 IRX4
